Organism: Homo sapiens
Source: HGNC gene groups

Members (9):
PRKCB, PRKCA, PRKCE, PRKCH, PRKCD, PRKCI, PRKCZ, PRKCQ, PRKCG

Gene group: Protein kinase C family (PRKC)
The protein kinase C family of serine/threonine protein kinases belong to the AGC subfamily of protein kinases. PRKCs (often called PKCs) can be subdivided into three groups based on structure: the group of the conventional PRKC enzymes containing PRKCA, PRKCB and PRKCG isoforms; novel PRKCs consisting of PRKCD, PRKCE, PRKCH and PRKCQ; and the group of atypical PRKCs consisting of PRKCZ and PRKCI isoforms. References: PMID:30742812.
Identifier: HGNC group 3523
Parent terms: subgroup of AGC family kinases
